Organism: Homo sapiens
Source: Harmonizome dataset InterPro Predicted Protein Domain Annotations
Set type: protein domain
Association: protein-protein domain associations by sequence similarity to domain signatures
Measurement: association by computational motif search

Genes (2):
IRAG1, IRAG2

Set: MRVI1
murine retrovirus integration site 1 homolog. This gene is similar to a putative mouse tumor suppressor gene (Mrvi1) that is frequently disrupted by mouse AIDS-related virus (MRV). The encoded protein, which is found in the membrane of the endoplasmic reticulum, is similar to Jaw1, a lymphoid-restricted protein whose expression is down-regulated during lymphoid differentiation. This protein is a substrate of cGMP-dependent kinase-1 (PKG1) that can function as a regulator of IP3-induced calcium release. Studies in mouse suggest that MRV integration at Mrvi1 induces myeloid leukemia by altering the expression of a gene important for myeloid cell growth and/or differentiation, and thus this gene may function as a myeloid leukemia tumor suppressor gene. Several alternatively spliced transcript variants encoding different isoforms have been found for this gene, and alternative translation start sites, including a non-AUG (CUG) start site, are used. [provided by RefSeq, May 2011] (NCBI Entrez Gene Database, 10335)
Link: https://www.ebi.ac.uk/interpro/entry/IPR008677
